Mucopolysaccharidosis, MPS-IV-A
Homo sapiens, DisGeNET, all sources

UMLS: C0086651
Class: Disease or Syndrome

Score 0.3 or more (2):
GALNS, GLB1

Score 0.1 to 0.3 (1):
- TRAPPC2L (trafficking protein particle complex subunit 2L)

Score below 0.1, mostly text-mined (16):
IDS ARSB IDUA RPS27 TTK MPEG1 OPRM1 SUMF1 APRT ELF3 LPA NAGLU ST3GAL1 ST3GAL2 ST3GAL4 LGSN
